AQP9 (Homo sapiens): relations recorded in curated interaction databases

AQP9 interacts with ADAM33 (BioGRID) [PMID 32296183]; ADCY3 (BioGRID) [PMID 33961781]; AIG1 (IntAct/BioGRID) [PMID 32296183]; APOD (IntAct/BioGRID) [PMID 32296183]; APPL1 (BioGRID) [PMID 33961781]; CCDC167 (IntAct/BioGRID) [PMID 32296183]; CLDN19 (IntAct/BioGRID) [PMID 32296183]; CPLX4 (IntAct/BioGRID) [PMID 32296183]; CTXN3 (IntAct/BioGRID) [PMID 32296183]; CXCL16 (BioGRID) [PMID 32296183]; CYP51A1 (BioGRID) [PMID 33961781]; DIP2A (BioGRID) [PMID 33961781]; EMC6 (IntAct/BioGRID) [PMID 32296183]; FATE1 (BioGRID) [PMID 25416956]; FGFR1 (BioGRID) [PMID 33961781]; FXYD3 (IntAct/BioGRID) [PMID 32296183]; FZD7 (IntAct/BioGRID) [PMID 32296183]; GAST (IntAct/BioGRID) [PMID 32296183]; GOLGA2 (BioGRID) [PMID 33961781]; GOLM1 (BioGRID) [PMID 33961781]; HGS (BioGRID) [PMID 33961781]; HHLA2 (IntAct/BioGRID) [PMID 32296183]; HMGCS1 (BioGRID) [PMID 19953087]; HNF1A (BIND) [PMID 14988562]; HNF4A (BIND) [PMID 14988562].
AQP9 interacts with IGFBP5 (IntAct/BioGRID) [PMID 32296183]; LHFPL5 (IntAct/BioGRID) [PMID 32296183]; MFF (BioGRID) [PMID 33961781]; MIP (IntAct/BioGRID) [PMID 32296183]; PAEP (IntAct/BioGRID) [PMID 32296183]; RAB6A (BioGRID) [PMID 33961781]; RAB6B (BioGRID) [PMID 33961781]; RIGI (BioGRID) [PMID 32513696]; SERINC1 (IntAct/BioGRID) [PMID 32296183]; SGPL1 (IntAct/BioGRID) [PMID 32296183]; SLC38A7 (IntAct/BioGRID) [PMID 32296183]; TF (IntAct/BioGRID) [PMID 32296183]; TMED9 (IntAct/BioGRID) [PMID 32296183]; TMEM109 (IntAct/BioGRID) [PMID 32296183]; UBXN1 (BioGRID) [PMID 33961781]; USP32 (BioGRID) [PMID 33961781]; VDAC1 (BioGRID) [PMID 26344197].